Coxsackievirus A14 full_polyprotein 1..2192
Homo sapiens, Enrichr library Virus-Host PPI P-HIPSTer 2020

Set type: human proteins that interact, or are predicted to interact, with a virus or viral protein
Resource: http://phipster.org/

Genes (75):
YWHAZ, SUSD4, LILRB1, TP53, PCNA, RBL1, RB1, LILRB2, ARRB2, ESR1, NMT1, EZR, YWHAG, TERF1, FASLG, SRPK2, TRIB3, SUMO2, VCAM1, GSK3B, TRIM28, VSTM2B, YWHAB, TERF2, ATM,
FLNA, SEZ6L, SFN, CD8A, CD55, HSPA5, CUL1, GRB2, SQSTM1, STAT1, CSMD3, ELAVL1, DAXX, APP, ICAM4, VCP, DIAPH1, RAD23B, SMARCA2, SIRT1, FN1, CDK2, PLCG1, VARS1, KIR3DS1,
EVL, ITGA4, CSNK2A1, STAT3, EP300, YWHAE, UBC, YWHAQ, ARHGEF4, ICAM1, YWHAH, PEX3, SRC, RBL2, BRCA1, PFAS, EGFR, BAG3, UBD, MASP2, ATP1B1, SMARCA4, NPM1, CD46, JAK2
